Cell type: OPC_32, allen brain
Species: Homo sapiens
Database: Human Reference Atlas ASCT+B tables
Located in: brain
Organ: allen brain
References: Siletti, Kimberly et al. 2022. "Transcriptomic diversity of cell types across the adult human brain." bioRxiv. https://doi.org/10.1101/2022.10.12.511898; https://doi.org/10.1101/2022.10.12.511898

Gene markers (2):
RP1-45C12.1, MROH9
